Organism: Gallus gallus
Source: Gene Ontology annotations
Aspect: biological process
Evidence codes: IEA electronic annotation; ISS sequence or structural similarity

Genes annotated directly (3):
- HSF1 (heat shock transcription factor 1): involved in, IEA; ISS (has input UniProtKB:P12956; has input UniProtKB:P13010)
- CDC42 (cell division cycle 42): involved in, ISS; IEA
- HSPA5 (heat shock 70kDa protein 5 (glucose-regulated protein, 78kDa)): involved in, ISS

Genes annotated directly: involved in, IEA (15):
- CRYAB (crystallin alpha B)
- SOST (sclerostin)
- CLU (clusterin)
- EP300 (E1A binding protein p300)
- RAF1 (Raf-1 proto-oncogene, serine/threonine kinase)
- PRKCZ (protein kinase C zeta)
- TFIP11 (tuftelin interacting protein 11)
- SORL1 (sortilin related receptor 1)
- AIDA (axin interactor, dorsalization associated)
- SRC (SRC proto-oncogene, non-receptor tyrosine kinase)
- RIOK3 (RIO kinase 3)
- OPRD1 (opioid receptor delta 1)
- GLTSCR2 (glioma tumor suppressor candidate region gene 2)
- ULK1 (unc-51 like autophagy activating kinase 1)
- TRAF3IP1 (ubiquitin specific peptidase 40)

Further genes annotated to more specific terms (63):
JAM3, STMN2, ZDHHC12, ABHD8, SLIT2, CPTP, CAPZA3, HSPB1, TMOD4, THRA, SCIN, SSH3, ADD1, TMOD3, LMOD3, KANK3, SPTB, ABHD17A, FLII, PARK7, VILL, OGT, SPTBN2, TREM2, ADD2,
VIL1, ADD3, TMOD2, HSPA8, GSN, ANKRD27, SSH1, SOX9, KANK4, LMOD1, DACT1, SVIL, INPP5J, CAPZA1, CAPG, CAPZB, HIP1R, CDH5, NLRC3, TBCD, TWF1, TUBB2B, VPS35, JMJD6, CSNK1A1,
ZNFX1, ARFGEF1, MAPRE1, FAM120C, SPTBN1, CAPZA2, LMOD2, TMOD1, TWF2, ZNF827, TRIM65, SSH2, KANK1

GO term: negative regulation of protein-containing complex assembly
Any process that stops, prevents, or reduces the frequency, rate or extent of protein complex assembly.
Identifier: GO:0031333
Synonyms: down regulation of protein complex assembly; down-regulation of protein complex assembly; downregulation of protein complex assembly
Parent terms: is a regulation of protein-containing complex assembly; is a negative regulation of cellular component organization
Regulates: negatively regulates protein-containing complex assembly
Child terms with annotated genes: negative regulation of RNA polymerase II transcription preinitiation complex assembly (1); negative regulation of protein polymerization (42); negative regulation of protein oligomerization (3); negative regulation of integrin activation (1); negative regulation of SNARE complex assembly (1); negative regulation of non-canonical inflammasome complex assembly (1); negative regulation of NLRP3 inflammasome complex assembly (11); negative regulation of death-inducing signaling complex assembly (1); negative regulation of shelterin complex assembly (1); negative regulation of beta-catenin-TCF complex assembly (2)
